Organism: Homo sapiens
Source: Rat Genome Database disease ontology annotations
Evidence codes: IAGP association of genotype and phenotype

Genes annotated directly (1):
- IL17RC (interleukin 17 receptor C): IAGP from ClinVar; IAGP from OMIM; IAGP from ClinVar PMID:16199547; 4 more

Disease: Candidiasis, Familial, 9
Identifier: DOID:9005487
Synonyms: CANDF9
Parent terms: is a chronic mucocutaneous candidiasis
